Organism: Homo sapiens
Source: Harmonizome dataset GO Biological Process Annotations 2023
Set type: biological process
Association: gene-biological process associations from curated gene annotations
Measurement: association by literature curation

Genes (21):
STIMATE VCAM1 FIS1 GRM5 RYR2 DMTN GPR143 SELP DEFB1 PTGFR PTPRJ PTPRC CCL20 KDR BCAP31 PRNP FKBP1B ADGRL1 CLU AZU1 PRKACA

Gene list: calcium-mediated signaling using intracellular calcium source
A series of molecular signals in which a cell uses calcium ions released from an intracellular store to convert a signal into a response. (Gene Ontology, GO_0035584)
Link: http://amigo.geneontology.org/amigo/term/GO_0035584
